# N-acetylneuraminate catabolic process

Organism: Caenorhabditis elegans
Source: Gene Ontology annotations
Aspect: biological process
Evidence codes: IBA biological aspect of ancestor; IEA electronic annotation

The chemical reactions and pathways resulting in the breakdown of N-acetylneuraminate, the anion of 5-(acetylamino)-3,5-dideoxy-D-glycero-D-galacto-non-3-ulosonic acid.

Genes annotated directly (2):
- F59B2.3 (N-acetylglucosamine-6-phosphate deacetylase): involved in, IEA
- T03F6.3 (Glucosamine-6-phosphate deaminase): involved in, IBA

Identifier: GO:0019262
Synonyms: N-acetylneuraminate breakdown; N-acetylneuraminate catabolism; N-acetylneuraminate degradation
Parent terms: is a N-acetylneuraminate metabolic process; is a amino sugar catabolic process; is a carboxylic acid catabolic process
